negative regulation of sebum secreting cell proliferation
Gallus gallus, Gene Ontology annotations

Any process that stops, prevents or reduces the frequency, rate or extent of sebum secreting cell proliferation.

Identifier: GO:1904003
Synonyms: down regulation of sebum secreting cell proliferation; down-regulation of sebum secreting cell proliferation; downregulation of sebum secreting cell proliferation
Parent terms: is a negative regulation of epithelial cell proliferation; is a regulation of sebum secreting cell proliferation
Regulates: negatively regulates sebum secreting cell proliferation
Aspect: biological process
Evidence codes: IEA electronic annotation

Genes annotated directly (1):
- GATA6 (GATA binding protein 6): involved in, IEA
